# ZNF131 (zinc finger and BTB domain containing 35)

Organism: Homo sapiens
Source: ChEA3 tissue library, adipose
Content: genes co-expressed with the factor in samples of this tissue

Co-expressed genes (299):
ARK2N, MED6, WRN, TMF1, KIF27, LCORL, TMEM260, HNRNPU, PSPC1, ZNF525, CSNK1G1, TAOK1, RNF2, EIF2AK3, ZNF701, EDRF1, ZFP90, MOB1A, OBI1, HSPA14, ZRANB1, TMEM161B, SUGT1, EAF1, CREB1,
ZNF267, PRPF18, PARG, SLC30A5, ZNF529, ROCK1, MIER3, SMIM8, FAM91A1, C21orf91, MCPH1, TANGO6, CTTNBP2NL, GPATCH2L, NVL, MOSMO, TIMM23B, SPOPL, ZNF718, ZNF608, DUXAP9, TNFRSF10A, PARGP1, OR2C3, CASP8AP2,
BMS1, BMS1P2, ZNF649, TUNAR, KCNJ13, BMS1P4, KRT18P31, PKD2L2, HAPSTR1, SLC71A3P, LRRC37BP1, IFT38, SCN3A, USP3, RXYLT1, GALNT7, MTERF1, PHF20L1, RIC1, ZNF699, C3orf38, SLC22A4, GUSBP2, ALG1L2, CC2D2B,
ACBD3, ZNF614, YTHDF3, SUGT1P3, NBPF1, PTEN, PRIM2, RP11-98J23.2, FER1L5, NOL10, SRGAP2, CSPG4P11, METTL15, PDPK2P, IQCH, CDYL2, ZNF140, ZC3H10, FAM161B, ALG10, POLR1HASP, PPP1R2, RP11-295P9.13, NFATC3, RRN3P2,
RP11-458D21.5, BMS1P22, KLHL42, SPECC1L-ADORA2A, KIZ, FUT4, ZNF468, RP11-206L10.8, XX-CR54.1, CSPG4P10, SNAPC1, LYPD8, RP11-381O7.3, ZNF154, ANKRD20A5P, RP11-506B6.7, BICD1, ZNF816, ZNF410, ARMH4, ZNF550, MRPS31P4, CTC-250P20.2, AC092835.2, AC093642.5,
PMM2, RP11-100G15.12, PDXDC2P, RPL23AP64, OR7E12P, ZNF19, CSNK2A1, CCDC150P1, CSNK1A1, ERVK3-1, ODF2, UBXN8, ZC3H12B, VMA12, GNRHR, SCN1A, ZMYM4, EPC1, OR2A1, RP11-43F13.1, ZNF57, AL365273.1, TIRAP, STPG4, PTCHD3P1,
KHDRBS2, SYT16, IGSF5, SHISAL2A, KCNJ10, AC006116.20, SCAMP1, KRT8P39, LRRC37A15P, KRT18P60, RP11-465B22.3, RP11-23J9.7, BBOF1, GHRL, MYOT, SMURF1, PCBP2, ANKRD18EP, HDX, ZNF702P, RSU1P3, RP11-848P1.9, GAD1, RPL23AP18, ESRRAP2,
ADAM20P1, NBEA, KRT18P7, RP11-15H20.8, RP11-27I1.4, CD99P1, AF011889.5, ANKRD18A, ZNF564, CTNNA2, BMS1P1, CPSF1P1, LINC00674, RPL18P10, MATN1, TAS2R12P, TUBA3D, RPL23AP53, TAF1, CCDC181, LRRC7, RP11-119D9.4, RPSAP41, VSTM2A, RP11-1023L17.1,
KRT18P57, RP11-815J4.6, RP11-497H16.7, RP11-353N4.5, PKD1L3, RSU1P2, INSL6, AMZ1, ADAM21, FRG1HP, BMS1P17, RP11-55J15.2, GOLM2, RP11-697N18.3, SLC25A24P1, RP11-145E5.5, AC004381.8, CARD14, CTD-2666L21.1, RPL23AP11, SRP54-AS1, RP5-1021I20.4, SEPTIN14P19, TTC21B, SLC6A17,
STRIP1, TPTE2P2, RP11-507M3.1, CCDC196, EEF1DP7, NKAPP1, CEP164P1, LASP1NB, NOP14, SNX18P26, RTL1, CTD-2547E10.6, TPTE2P5, CDH9, RP11-184J23.2, RP11-346M5.1, RPL13P6, ZNF256, RFPL1, LDHAL6B, RP11-848G14.2, CALCB, PRSS51, RP11-453E17.3, DUSP19,
FSTL5, FAM91A3P, ACKR5, SIAH1, ST3GAL1P1, DENND6A, RP11-231C14.6, ENPP7P4, AC007875.2, CERS6, AC012501.3, RP11-403I13.4, ANKRD18CP, TSSK1B, SERTAD4BP, GJA9, AC093724.2, H3P4, RCL1, CFAP47, SMURF2P1, CLCA4, CCPG1, HMGB1P35, SPTLC1P1,
ASXL3, RPS10P14, RP11-508N22.9, RP11-330M2.4, PRR4, RBM4B, BTBD3, DUXAP8, RP11-885B4.2, RP11-50E11.2, RP11-6B6.3, ENPP7P1, ZNF137P, PFN1P6, PEX5L, ZNF883, NR2E3, PTMAP5, GPR79P, RP11-307N16.6, BP-2171C21.2, AC009120.3, RP11-613H2.1, RNY4P13
